Organism: Homo sapiens
Source: Harmonizome dataset DGIdb Drug Targets 2026
Set type: drug
Association: protein-drug associations by data aggregation and curation
Measurement: association by data aggregation

Genes (18):
- HPSE (heparanase)
- HTR5A (5-hydroxytryptamine receptor 5A)
- HTR1F (5-hydroxytryptamine receptor 1F)
- HTR1E (5-hydroxytryptamine receptor 1E)
- HTR6 (5-hydroxytryptamine receptor 6)
- THPO (thrombopoietin)
- HTR7 (5-hydroxytryptamine receptor 7)
- HTR1D (5-hydroxytryptamine receptor 1D)
- HTR1B (5-hydroxytryptamine receptor 1B)
- HTR2B (5-hydroxytryptamine receptor 2B)
- HTR2C (5-hydroxytryptamine receptor 2C)
- DRD1 (dopamine receptor D1)
- CBX1 (chromobox 1)
- HTR2A (5-hydroxytryptamine receptor 2A)
- BAZ2B (bromodomain adjacent to zinc finger domain 2B)
- KCNH2 (potassium voltage-gated channel subfamily H member 2)
- GMNN (geminin DNA replication inhibitor)
- EHMT2 (euchromatic histone lysine methyltransferase 2)

Gene set: METERGOLINE
Link: https://dgidb.org/results?searchType=drug&searchTerms=METERGOLINE
